Fungal Isoleucyl t-RNA synthetase (Fung ILS1)
Therapeutic Target Database, clinical trial target

Gene: Fung ILS1
Synonyms: Fung Isoleucyl-tRNA synthetase; Fung Isoleucine--tRNA ligase, cytoplasmic; Fung IleRS
Class: Carbon-oxygen ligase
EC number: EC 6.1.1.5
Function: Has aminoacyl-tRNA editing and isoleucine-tRNA ligase activity.

Drugs by highest clinical status
Phase 2: Icofungipen (modulator)
Terminated: CB-102930 (inhibitor)
